# Foot osteomyelitis

Organism: Homo sapiens
Source: Human Phenotype Ontology gene annotations

An infection of bone of the foot.

Genes with this phenotype in their diseases (3):
- CCT5 (chaperonin containing TCP1 subunit 5): hereditary sensory and autonomic neuropathy with spastic paraplegia (OMIM:256840, 1/4); Mutilating hereditary sensory neuropathy with spastic paraplegia (ORPHA:139578, occasional)
- RAB7A (RAB7A, member RAS oncogene family): Charcot-Marie-Tooth disease type 2B (OMIM:600882, 1/1)
- SPTLC1 (serine palmitoyltransferase long chain base subunit 1): neuropathy, hereditary sensory and autonomic, type 1A (OMIM:162400)

Identifier: HP:0001886
Synonyms: Foot bone infection
Parent terms: is a Abnormal foot morphology; is a Osteomyelitis
